Organism: Homo sapiens
Source: Enrichr library Rummagene transcription factors
Set type: gene sets mined from supplementary tables of open-access papers
Resource: https://rummagene.com/

Genes (423):
KEAP1, HNRNPCL4, RUVBL1, NRIP1, BAG4, CELSR2, HNRNPUL1, TRAFD1, HNRNPL, DROSHA, TRIM28, GSE1, MORC3, DDB1, AP1M1, ZBTB7B, YLPM1, CSTF3, MCCC2, ZNF318, SERPINH1, DCAF7, BAG3, SFPQ, ARID1B,
RCN2, LDAF1, ZMYND8, UNC45A, SNRNP70, LUC7L2, PHF8, VANGL1, NUP93, SAFB, AP1B1, HSPA8, NAP1L1, TLK2, ADNP, PFN1, SPDEF, HNRNPAB, GTF3C3, CHERP, TRIM25, CCDC50, TUBB4B, RBM12, DYNLL2,
SMN1, UPF1, EVPL, IRF2BP1, U2AF2, RBM47, DHRS4L2, NUP107, RPSA2, TRIM24, HSD17B4, SRSF7, RBM4, NCOA4, FAM91A1, ZNF217, SUMO2, HNRNPA3, TET2, COPB2, GOPC, SMC3, IGBP1, PBX1, PXN,
BCR, CTSD, G3BP1, HNRNPU, PRMT1, SF1, CIRBP, TFAP4, DDX17, ELAVL1, MIB1, NMD3, TBCB, MCTS1, AHDC1, HDAC2, DHX9, SNRPC, GABARAPL2, RPSA, TFAP2C, MAD1L1, YAP1, FAM120A, ZNF282,
TLE3, DIDO1, CLIC3, PSMA4, DNAJB11, HSP90AA4P, GALK1, MTA1, HDDC2, DHRS4L1, SUPT5H, GTF3C4, LDB1, RBM3, HTATSF1, CSDE1, ZFPM1, TAF15, HNRNPH3, FUBP3, BEND3, OGT, PELO, PCMT1, HNRNPF,
NBR1, GOLGA1, DCTPP1, TRIP6, ZFHX3, SCP2, PCBP1, NR2F2, TIAL1, WIZ, GATA3, HNRNPC, SMARCD2, NR2F6, KDM1A, SRSF1, HSPA5, DDX3X, FOXP4, DDX20, RBM14-RBM4, ANXA4, SRRT, ESRP1, MIDEAS,
SRSF2, ATXN2L, PDCD6, PPIL2, HNRNPA0, TUBA1C, ZNF687, TBX2, CTBP2, DDX5, SMCHD1, TONSL, RPA1, TRIM33, SF3B4, ZNF609, CPSF7, HNRNPK, GRHL2, CELF1, NAPA, KPNA3, RXRB, HNRNPH2, POF1B,
RAB10, SAR1A, EIF4H, DAZAP1, NONO, CCAR1, PDIA3, CHD4, SMAD4, PHF14, SUN1, CALM1, KHNYN, CEBPB, SNRPE, PABPC3, SMN2, ATF7, SNRPF, ARF5, CTBP1, PDIA6, ZNF703, YBX1, RBM10,
TRIM26, ESRP2, CXXC5, EIF3H, CPNE3, NAP1L4, CALU, AP2M1, DPF2, RARA, HNRNPR, HNRNPD, HNRNPCL1, GTF3C1, MCM5, FKBP5, SRSF9, RNF40, GREB1L, PHPT1, SRP9, CUX1, UIMC1, RNF113A, MLF2,
RBM14, RCOR1, RUNX1, ITPRID2, SMC1A, MSI2, FKBP4, SPECC1, MATR3, CEP131, PIN1, DCK, SUGP2, NCOA3, RPS2, PFDN4, TNPO2, U2AF1, PPHLN1, AKT1, BCOR, RALY, ABCB9, ZKSCAN1, FUS,
PRKAR1A, SYNCRIP, PSPC1, TAX1BP1, DHRS4, SNRPD2, PSME3, MCMBP, EIF4A1, NACC1, RBM6, DYNLL1, ZMIZ1, SAFB2, KDM3B, KPNA1, HNRNPA1L2, STRAP, NUDT21, STIP1, HRG, SRSF4, SUMO1, SQSTM1, FIP1L1,
BCL9L, CSTF1, SNRPD3, DNAAF5, PIAS4, CENPB, LGALS3, ZNF326, GEMIN8, SEC16A, CREBBP, STRBP, IRX5, MCM2, GSTK1, CACYBP, RBM12B, MTA2, MKRN2, HMCES, ZMYM2, SMARCA4, IGBP1C, ESR1, RERE,
NUMA1, SREK1, HSP90AB3P, NCOR2, CPSF1, TLE5, NFIC, MBD3, WDR33, LMAN1, DNAJB1, CRIP2, RACK1, HNRNPH1, CORO1B, NCOR1, XPO1, RNF216, DNAJA1, NEDD8, PABPC1, RXRA, GREB1, TRMT1, HNRNPDL,
ZC3H4, PIAS3, SCAI, ZNF207, AKAP8, HNRNPA1L3, HNRNPA2B1, LUC7L3, DNAJA2, ACSS2, ARID1A, HNRNPUL2, GRB2, UBE2I, DRG1, MYO5C, SUMO3, CSRP1, LAGE3, RNF114, SNRPD1, SNRPA, ZBTB1, RBBP7, SRSF5,
NUDT16L1, TARDBP, FUBP1, MCM4, PSMA1, HNRNPCL2, QKI, PNKP, CPSF6, TUBB, MPHOSPH9, CDC37, CARM1, MAGED1, HSP90AB1, RBM22, PCM1, TRPS1, ZBTB7A, RAVER1, EWSR1, ANXA7, RBMX, SIRT1, PTBP1,
HNRNPM, AKAP8L, SMARCD1, XRCC1, WDR5, SOX13, SRSF6, CCT7, TNRC18, HSP90AA1, SRSF10, WDR82, NQO1, HMG20B, ZFR, RBM25, SMARCE1, JADE3, FBRS, ZC3H7B, HDAC1, RBM45, SACK1H, ACOX1, TP53BP1,
KHSRP, RAI1, P4HB, TRA2B, OSTF1, HAT1, TBL1Y, TBL1X, SMARCC2, NFIB, HNRNPA1, POGZ, KHDRBS1, EP300, SBNO2, TIA1, RAB5A, PARN, TNPO1, FOXA1, PUM1, PKM, CALR

Gene list: PMC5998130-41467 2018 4619 MOESM10 ESM.xlsx-OHT ESR1-Unnamed 2 ESR1
Study: PMC5998130
